Set: Galabiosylceramide (d18:1/25:0)
Species: Homo sapiens
Database: Harmonizome dataset HMDB Metabolites of Enzymes
Link: http://www.hmdb.ca/metabolites/HMDB04841
Set type: metabolite
Association: protein-metabolite associations by manual literature curation
Measurement: association by literature curation

Genes (59):
- ABCA7 (ATP binding cassette subfamily A member 7)
- ACER1 (alkaline ceramidase 1)
- ACER2 (alkaline ceramidase 2)
- ASAH1 (N-acylsphingosine amidohydrolase 1)
- ASAH2 (N-acylsphingosine amidohydrolase 2)
- ASAH2B (N-acylsphingosine amidohydrolase 2B)
- B3GALT5 (beta-1,3-galactosyltransferase 5)
- B3GNT5 (UDP-GlcNAc:betaGal beta-1,3-N-acetylglucosaminyltransferase 5)
- CD1A (CD1a molecule)
- CD1B (CD1b molecule)
- CD1C (CD1c molecule)
- CD1D (CD1d molecule)
- CD1E (CD1e molecule)
- CERS1 (ceramide synthase 1)
- CERS5 (ceramide synthase 5)
- CERT1 (ceramide transporter 1)
- CPTP (ceramide-1-phosphate transfer protein)
- ENPP7 (ectonucleotide pyrophosphatase/phosphodiesterase 7)
- GAL3ST1 (galactose-3-O-sulfotransferase 1)
- GALC (galactosylceramidase)
- GBA1 (glucosylceramidase beta 1)
- GBA2 (glucosylceramidase beta 2)
- GBGT1 (globoside alpha-1,3-N-acetylgalactosaminyltransferase 1 (FORS blood group))
- GLA (galactosidase alpha)
- GLTP (glycolipid transfer protein)
- GLTPD2 (glycolipid transfer protein domain containing 2)
- GM2A (ganglioside GM2 activator)
- GPAA1 (glycosylphosphatidylinositol anchor attachment 1)
- KLRB1 (killer cell lectin like receptor B1)
- LBP (lipopolysaccharide binding protein)
- NPC2 (NPC intracellular cholesterol transporter 2)
- PIGA (phosphatidylinositol glycan anchor biosynthesis class A)
- PIGB (phosphatidylinositol glycan anchor biosynthesis class B)
- PIGC (phosphatidylinositol glycan anchor biosynthesis class C)
- PIGF (phosphatidylinositol glycan anchor biosynthesis class F)
- PIGG (phosphatidylinositol glycan anchor biosynthesis class G (EMM blood group))
- PIGH (phosphatidylinositol glycan anchor biosynthesis class H)
- PIGK (phosphatidylinositol glycan anchor biosynthesis class K)
- PIGL (phosphatidylinositol glycan anchor biosynthesis class L)
- PIGM (phosphatidylinositol glycan anchor biosynthesis class M)
- PIGN (phosphatidylinositol glycan anchor biosynthesis class N)
- PIGO (phosphatidylinositol glycan anchor biosynthesis class O)
- PIGP (phosphatidylinositol glycan anchor biosynthesis class P)
- PIGQ (phosphatidylinositol glycan anchor biosynthesis class Q)
- PIGS (phosphatidylinositol glycan anchor biosynthesis class S)
- PIGT (phosphatidylinositol glycan anchor biosynthesis class T)
- PIGU (phosphatidylinositol glycan anchor biosynthesis class U)
- PIGV (phosphatidylinositol glycan anchor biosynthesis class V)
- PIGW (phosphatidylinositol glycan anchor biosynthesis class W)
- PIGX (phosphatidylinositol glycan anchor biosynthesis class X)
- PIGY (phosphatidylinositol glycan anchor biosynthesis class Y)
- PIGZ (phosphatidylinositol glycan anchor biosynthesis class Z (Gwada blood group))
- PLEKHA8 (pleckstrin homology domain containing A8)
- PLEKHA8P1 (pleckstrin homology domain containing A8 pseudogene 1)
- SMPD1 (sphingomyelin phosphodiesterase 1)
- SMPD2 (sphingomyelin phosphodiesterase 2)
- SMPD3 (sphingomyelin phosphodiesterase 3)
- SMPD4 (sphingomyelin phosphodiesterase 4)
- UGCG (UDP-glucose ceramide glucosyltransferase)
